telomerase holoenzyme complex
Drosophila melanogaster, Gene Ontology annotations

Telomerase is a ribonucleoprotein enzyme complex, with a minimal catalytic core composed of a catalytic reverse transcriptase subunit and an RNA subunit that provides the template for telomeric DNA addition. In vivo, the holoenzyme complex often contains additional subunits.

Identifier: GO:0005697
Parent terms: is a nuclear protein-containing complex; is a catalytic complex; is a ribonucleoprotein complex
Aspect: cellular component
Evidence codes: IBA biological aspect of ancestor

Genes annotated directly (2):
- Smg5 (Smg5 nonsense mediated mRNA decay factor): part of, IBA
- Smg6 (Smg6): part of, IBA
